CTV-1-DM
Homo sapiens, Enrichr library DepMap CRISPR GeneDependency CellLines 2023

Set type: genes whose CRISPR knockout reduces the fitness of a cancer cell line
Resource: https://depmap.org/

Genes (846):
AARS2, ABHD15, ACD, ACTRT3, ADAM11, ADCK2, ADPGK, ADPRS, ADSS2, AKIP1, AKIRIN1, AKR1B15, ALG10B, ALKBH5, ALKBH7, ALOXE3, ANGPTL6, ANP32E, AP1G1, AP1G2, AP3S2, APOM, APRT, ARHGAP27, ARHGEF33,
ARL4D, ARL8B, ARMC10, ARPC5, ARPP19, ARSA, ARV1, ASAP3, ASB6, ASCL5, ATP1B3, ATP23, ATP2B1, ATP5MC1, ATP5MG, ATP5MGL, ATP5MK, ATXN7L1, B4GALT3, BAP1, BBLN, BCDIN3D, BCKDHB, BCL6B, BCL9L,
BIRC2, BIRC6, BLTP2, BMAL1, BNIP3, BORCS8, BRCA2, BRI3, BRI3BP, BTBD7, BTG1, C16orf86, C16orf95, C17orf58, C17orf75, C1QBP, C1QTNF4, C21orf58, C8orf33, C8orf82, CACNB3, CAMK2G, CARM1, CARNS1, CASC3,
CCDC137, CCDC142, CCDC184, CCDC51, CCDC85B, CCND3, CCNG1, CCR10, CD164, CD3D, CD68, CDC50A, CDK2AP2, CDK6, CDKN1B, CDS2, CELF2, CENPB, CENPV, CENPX, CEP170, CEP43, CEP72, CEP78, CERCAM,
CERK, CHCHD10, CHCHD3, CHKA, CHRAC1, CHRDL2, CHRND, CISD3, CITED2, CKS2, CLDN19, CLK2, CLPX, CLSTN3, CMIP, CNIH4, CNOT6, CNOT9, COA3, COA5, COA6, COA8, COASY, COG2, COG6,
COIL, COMMD8, COPS9, COQ2, COQ3, CORO6, COX11, COX15, COX5B, COX6C, CPNE5, CPOX, CRACR2B, CS, CSH2, CTAGE9, CTXN1, CYBRD1, CYC1, CYP27B1, DARS2, DBF4B, DBNDD1, DBP, DBT,
DDX19A, DDX50, DEFB129, DERL2, DESI1, DHODH, DHRS1, DHRS4, DHX32, DHX40, DIAPH3, DIPK1A, DLX2, DNAJC30, DNPH1, DOK4, DPH2, DPH7, DPM2, DPY30, DPYD, DRG1, DTD1, DTNBP1, DUSP1,
DUSP22, DUSP3, DXO, DYNLT1, DYNLT2, EAF2, EEF1AKMT2, EEF1AKMT3, EEF1E1, EFCAB14, EFNA3, EHMT2, EIF3L, EIF4EBP1, EIF4EBP2, ELL3, EMC4, EMC8, EML6, ENDOG, ENDOV, ENKD1, EPM2A, EPM2AIP1, EPOP,
EPS8L1, ERAL1, ERCC4, ERCC6L2, ERICH6, ETS1, EXOC8, EYA3, FAAP100, FAAP20, FADD, FAIM, FAM107A, FAM168A, FAM174C, FAM219A, FAM229A, FAM50A, FAM76B, FANCF, FANCL, FANCM, FAR2, FBLIM1, FBXL6,
FBXO36, FDX1, FGFBP3, FKBP1A, FLOT1, FNDC10, FOXO3, FRG1, FUOM, FUT4, FYRD1, FZD9, GAB2, GABARAP, GALK1, GALNT12, GATA3, GCSH, GDPD1, GFI1, GID4, GJC3, GJD3, GLIPR1L1, GLRX3,
GLRX5, GLTP, GNG3, GOLGA2, GOT2, GPA33, GPR132, GPR137, GRPEL2, GSTK1, GSTO1, GSTP1, H1-2, H2AC21, H2AC25, H2AC7, H2AC8, H2BC10, H2BC18, H2BC3, H3-3B, H3C1, H3C10, H3C11, H3C2,
H3C3, H3C4, H3C7, H4C13, H4C3, H4C4, H4C7, HACD2, HCRT, HEMK2, HES3, HES7, HEXIM1, HID1, HIGD2A, HLA-A, HM13, HMBS, HMGCL, HNRNPA0, HNRNPA1, HNRNPA1L2, HNRNPD, HNRNPR, HOXA11,
HOXB4, HOXB7, HOXB8, HOXB9, HPS6, HRAS, HROB, HSD17B12, HSPA6, ICMT, IDS, IER3, IFITM2, IFITM5, IFT43, IGSF22, IGSF3, IL15RA, IL18, IL27RA, IMPDH2, INHBE, INPP5B, INS, INTS10,
IPPK, IRAK1BP1, IRAK2, IRF2BP2, IRF2BPL, IRX3, ISOC1, ITGA4, ITM2B, ITPKA, IWS1, JPT2, JUN, KCNJ4, KHDC4, KIAA0586, KIF2C, KIFBP, KLF16, KLHL11, KLHL27, KLLN, KRT33A, KRTAP10-9, KRTAP4-3,
KRTAP5-1, KRTCAP2, L3MBTL1, LACTB, LAMTOR4, LAP3, LARP1, LCK, LCMT2, LDB1, LGALS3BP, LHX4, LIN7C, LIN9, LLPH, LRCH3, LRP4, LRRC1, LRRC41, LRRC47, LRRC75A, LST1, LTB4R, LTF, LTN1,
LUC7L2, LYRM2, MAGEH1, MANF, MAP3K11, MAP3K20, MAP3K6, MARCHF5, MARCHF6, MARCHF9, MAST1, MBD2, MBLAC1, MCCD1, MCIDAS, MCRIP2, MCUR1, ME2, MEA1, MEAF6, MED19, MEIOC, MEMO1, METTL1, METTL15,
METTL17, METTL23, MEX3A, MFSD1, MGAT2, MGAT4A, MIB1, MICOS10, MICOS13, MIEN1, MIPEP, MLX, MMP23B, MORN1, MPND, MPV17L2, MRFAP1L1, MRM1, MRPL12, MRPL16, MRPL17, MRPL19, MRPL28, MRPL44, MRPL48,
MRPL50, MRPL9, MRPS18B, MRPS28, MRPS30, MRPS31, MRPS35, MRPS7, MT1G, MT1X, MT2A, MTRF1L, MTURN, MUC1, MUC20, MUS81, MXRA7, MYB, MYCBPAP, MYCN, MYEOV, MYG1, MYSM1, MZF1, NAA30,
NACA2, NAGLU, NAGPA, NAMPT, NAPRT, NAV1, NCLN, NCR2, NDUFA12, NDUFA13, NDUFA5, NDUFA7, NDUFAF3, NDUFAF4, NDUFB11, NDUFB4, NDUFB6, NDUFS2, NDUFS3, NDUFV1, NFATC2IP, NFE2L3, NFKBIE, NFRKB, NHERF1,
NISCH, NLRP6, NME2, NME3, NOA1, NOCT, NOL3, NPB, NPEPPS, NPHS1, NPTXR, NRARP, NT5C, NT5DC1, NUDT1, NUDT16L1, NUDT17, NUDT22, NUTM2A, OLFML3, OPN4, OR1D5, OR2T2, OR4D2, OR4K1,
OR4N2, OR52W1, OR7G2, OR8A1, OVCA2, P2RX4, P3H1, P3H4, P4HTM, PABIR1, PACS1, PAGR1, PAQR3, PARL, PAXX, PCGF2, PCGF6, PCMTD1, PCMTD2, PDCD6, PDCD6IP, PDCL, PDE12, PDF, PEX13,
PEX19, PGAP3, PGBDF, PGLS, PHF12, PHGR1, PHLDA1, PIGH, PIGM, PIGS, PIGY, PIK3CD, PIMREG, PINLYP, PIWIL3, PLA2G6, PLAGL1, PLEKHM1, PLN, PM20D2, PMVK, PNKD, POC1B, POFUT1, POFUT4,
POLD4, POLE3, POU2F1, PPA2, PPCS, PPIH, PPM1D, PPM1G, PPM1J, PPP1R18, PPP1R3E, PPP4R3A, PRCC, PRRC2A, PRX, PSMD9, PSPC1, PSTK, PTDSS1, PTGER3, PTGES2, PTK6, PTMS, PTP4A2, PTTG1,
PUS1, PXMP2, PYURF, QTRT1, RAB11A, RAB15, RAB4A, RAB5A, RAB6A, RABAC1, RABL2A, RABL6, RAC3, RAET1L, RANGRF, RAP2A, RCC1L, RCHY1, RCOR1, RDH14, RDH5, RELA, REM1, REX1BD, RGP1,
RHBDF1, RHOBTB2, RHOF, RILP, RILPL2, RMND5A, RNF103, RNF11, RNF139, RNF168, ROBO3, RPE65, RPL22L1, RPS6KA4, RPUSD3, RRAGA, RRP36, RSAD1, RSPH9, RSRC2, RUNX1, RUNX2, S1PR4, SACK1E, SCAND1,
SCARF1, SCNM1, SCO1, SCO2, SCTR, SCYL1, SDF2, SDF2L1, SDHAF1, SEC62, SELENOH, SELENOW, SEPHS2, SEPSECS, SERF2, SERINC4, SETDB1, SETX, SGPP1, SHE, SHFL, SHPK, SIGLEC11, SIGMAR1, SIMC1,
SIRT5, SIRT7, SLC11A2, SLC12A3, SLC16A13, SLC16A3, SLC19A1, SLC19A2, SLC25A1, SLC25A10, SLC25A22, SLC25A38, SLC25A5, SLC27A2, SLC27A5, SLC38A2, SLC39A10, SLC3A2, SLC4A1AP, SLC4A5, SLC75A1, SLC9A3, SLF2, SLFNL1, SLIRP,
SLN, SMARCC1, SMARCD2, SMG8, SNAP29, SNX1, SNX32, SOCS3, SOS1, SOWAHC, SPAG4, SPAG8, SPATA33, SPHK1, SPNS1, SPTSSA, SSH2, STAG2, STAT5A, STK3, STN1, STT3B, STX10, SUZ12, SVBP,
SWSAP1, SYNCRIP, SYNPO2L, TAC4, TADA1, TADA2A, TAF13, TAF1D, TAFAZZIN, TAP1, TAPBP, TARBP1, TBC1D10B, TBC1D10C, TBC1D28, TBX21, TCEA1, TCERG1, TCF7L2, TCFL5, TDRD5, TECR, TEDC2, TEKT2, TEPSIN,
TFAP2C, TFAP4, TFPT, TGFBRAP1, TGOLN2, THAP3, TIMM8A, TIMMDC1, TKFC, TLCD1, TLE3, TM2D3, TMBIM4, TMCO4, TMED5, TMEM106A, TMEM141, TMEM154, TMEM163, TMEM167A, TMEM186, TMEM205, TMEM242, TMEM245, TMEM44,
TMEM53, TMEM97, TMX1, TMX2, TNS2, TOMM40L, TOP3B, TOR2A, TPK1, TRAPPC2L, TRIM61, TRIM8, TRIM9, TRMT61B, TRPM4, TSC22D2, TSLIG3C, TSPYL1, TTC33, TTC39A, TTC9C, TUBE1, TUBG2, TUSC2, TWF1,
TXLNG, TYRO3, TYW2, UBA6, UBE2S, UBE4B, UBR1, UCHL5, UFSP1, ULBP2, ULK1, UNC119, UQCC3, UQCR10, UQCRB, UQCRQ, USB1, USP32, USP4, USP43, UXS1, VAX2, VCPIP1, VCPKMT, VEZF1,
VIPR2, VMA21, VMAC, VPS4A, VPS54, WARS2, WASHC3, WBP2, WDR44, WDR45B, WDR48, WDR76, WDTC1, XAGE3, XKR7, XYLT2, YBX3, YME1L1, YPEL3, YWHAG, ZACN, ZBTB12, ZBTB45, ZC3H13, ZDHHC22,
ZFAND5, ZFC3H1, ZFP36L2, ZFYVE1, ZNF143, ZNF174, ZNF217, ZNF273, ZNF317, ZNF469, ZNF486, ZNF511, ZNF580, ZNF587, ZNF69, ZNF728, ZNF750, ZNG1A, ZRANB2, ZSWIM7, ZZEF1
